GO term: hematopoietic progenitor cell differentiation
Species: Xenopus tropicalis
Database: Gene Ontology annotations
Description: The process in which precursor cell type acquires the specialized features of a hematopoietic progenitor cell, a class of cell types including myeloid progenitor cells and lymphoid progenitor cells.
Identifier: GO:0002244
Synonyms: haematopoietic progenitor cell differentiation; haemopoietic progenitor cell differentiation; hemopoietic progenitor cell differentiation
Parent terms: is a cell differentiation; part of hemopoiesis
Child terms with annotated genes: lymphoid progenitor cell differentiation (1); hematopoietic stem cell differentiation (1)
Aspect: biological process
Evidence codes: IBA biological aspect of ancestor; IEA electronic annotation; ISS sequence or structural similarity

Genes annotated directly (4):
- sbds (SBDS ribosome assembly guanine nucleotide exchange factor): acts upstream of or within, ISS
- prrc2c (proline-rich coiled-coil 2C): involved in, IBA
- armc6 (armadillo repeat containing 6): involved in, IBA
- kit (KIT proto-oncogene receptor tyrosine kinase): involved in, IBA

Genes annotated directly: acts upstream of or within, IEA (6):
bix1.2, bix1.5, bix1, LOC100491743, bix1.4, bix1.6

Further genes annotated to more specific terms (1):
- batf (basic leucine zipper transcription factor, ATF-like)
